growth hormone signaling pathway
Homo sapiens, Harmonizome dataset Biocarta Pathways

The growth hormone signaling pathway is an important regulator of postnatal development. However, despite many years of research, the molecular mechanism underlying its many actions are incompletely understood. It is believed that its actions involve direct and indirect routes. An example of the latter is the role the pathway plays in stimulating the production of insulin-like growth factor. (Pathway Ontology, PW_0000562)

Link: http://cgap.nci.nih.gov/Pathways/BioCarta/h_ghPathway
Set type: pathway
Association: protein-pathway associations from curated pathways
Measurement: association by literature curation

Genes (22):
- INSR (insulin receptor)
- PIK3R1 (phosphoinositide-3-kinase regulatory subunit 1)
- PIK3CA (phosphatidylinositol-4,5-bisphosphate 3-kinase catalytic subunit alpha)
- SLC2A14 (solute carrier family 2 member 14)
- GRB2 (growth factor receptor bound protein 2)
- STAT5B (signal transducer and activator of transcription 5B)
- IRS1 (insulin receptor substrate 1)
- RPS6KA1 (ribosomal protein S6 kinase A1)
- STAT5A (signal transducer and activator of transcription 5A)
- PTPN6 (protein tyrosine phosphatase non-receptor type 6)
- PLCG1 (phospholipase C gamma 1)
- GH1 (growth hormone 1)
- SOS1 (SOS Ras/Rac guanine nucleotide exchange factor 1)
- PRKCA (protein kinase C alpha)
- CISH (cytokine inducible SH2 containing protein)
- JAK2 (Janus kinase 2)
- PRKCB (protein kinase C beta)
- HNF1A (HNF1 homeobox A)
- SRF (serum response factor)
- INS (insulin)
- SHC1 (SHC adaptor protein 1)
- GHR (growth hormone receptor)
